Organism: Schizosaccharomyces pombe
Source: PomBase single-locus phenotype annotations

Genes whose perturbation gives this phenotype (3):
- mid1 (anillin-related medial ring protein Mid1): mid1-deltaNES2 (partial_amino_acid_deletion, Not assayed or wild type, microscopy) PMID:10930468; mid1-deltaNES1 (partial_amino_acid_deletion, Not assayed or wild type, microscopy) PMID:10930468
- sid2 (serine/threonine protein kinase (NDR family) Sid2): sid2-250 (amino_acid_mutation, Not assayed or wild type, microscopy) PMID:10769201
- cdc15 (F-BAR domain protein Cdc15): cdc15-140 (unknown, Not assayed or wild type, microscopy) PMID:31276301

Phenotype: abolished protein localization to medial cortex during mitosis
A cell phenotype observed in the vegetative growth phase of the life cycle in which the localization of a protein to the medial cortex of a cell is abolished during mitosis.
Identifier: FYPO:0007178
Synonyms: abolished protein localisation to medial cortex during mitosis; abolished protein localization to medial cortex during mitosis during vegetative growth; abolished protein localization to medial cortex during mitotic nuclear division; abolished protein localization to medial ring during mitosis; protein localization to medial cortex abolished during mitosis
Parent terms: is a abolished protein localization to medial cortex during vegetative growth
